positive regulation of primary miRNA processing
Bos taurus, Gene Ontology annotations

Any process that activates or increases the frequency, rate or extent of primary microRNA processing.

Identifier: GO:2000636
Synonyms: positive regulation of pri-miRNA processing; positive regulation of primary microRNA processing
Parent terms: is a positive regulation of miRNA processing; is a regulation of primary miRNA processing
Regulates: positively regulates primary miRNA processing
Aspect: biological process
Evidence codes: IEA electronic annotation

Genes annotated directly (2):
- BMP4 (bone morphogenetic protein 4): involved in, IEA
- TGFB1 (transforming growth factor beta 1): involved in, IEA
